# SLX1A

Organism: Homo sapiens
Source: Enrichr library BioPlex 2017
Set type: proteins that physically interact with the named protein or belong to its complex
Resource: http://bioplex.hms.harvard.edu/

Genes (18):
USP4, SLX1B, ARNT, NCOA1, GPBP1, TOP3A, HDAC6, HMMR, BACH1, CDKN2C, UBR4, FLYWCH2, MAP3K21, UBR7, UQCC2, EAPP, UQCC1, PSME4
